Set: PMC6818389-mmc2.xlsx-mirco-MAF-Table S1 Modified micro-MAF Input Format MAF
Species: Homo sapiens
Database: Enrichr library Rummagene transcription factors
Study: PMC6818389
Set type: gene sets mined from supplementary tables of open-access papers
Resource: https://rummagene.com/

Genes (17):
ELF4, ODAD1, ACP3, AMY2B, AMY1B, EP400, GATA3, AMY1A, AMY2A, B4GALT1, ADGRF5, MINDY4, CDH1, ALG13, CARD6, CRK, AMY1C
